# ISOTHYMONIN

Organism: Homo sapiens
Source: Harmonizome dataset DGIdb Drug Targets 2026
Set type: drug
Association: protein-drug associations by data aggregation and curation
Measurement: association by data aggregation

Genes (10):
- GLS (glutaminase)
- GAA (alpha glucosidase)
- RECQL (RecQ like helicase)
- POLH (DNA polymerase eta)
- POLB (DNA polymerase beta)
- FEN1 (flap structure-specific endonuclease 1)
- POLI (DNA polymerase iota)
- POLK (DNA polymerase kappa)
- KDM4E (lysine demethylase 4E)
- ALDH1A1 (aldehyde dehydrogenase 1 family member A1)

Link: https://dgidb.org/results?searchType=drug&searchTerms=ISOTHYMONIN
